Morvan's fibrillary chorea
Homo sapiens, Enrichr library Rare Diseases AutoRIF Gene Lists

Set type: genes associated with a disease
Resource: https://amp.pharm.mssm.edu/geneshot/

Genes (83):
- ADCY5 (adenylate cyclase 5)
- AGA (aspartylglucosaminidase)
- ANK3 (ankyrin 3)
- ARC (activity regulated cytoskeleton associated protein)
- ARX (aristaless related homeobox)
- ATP13A2 (ATPase cation transporting 13A2)
- ATXN3 (ataxin 3)
- BCR (BCR activator of RhoGEF and GTPase)
- CA3 (carbonic anhydrase 3)
- CACNA1A (calcium voltage-gated channel subunit alpha1 A)
- CACNA1S (calcium voltage-gated channel subunit alpha1 S)
- CACNB4 (calcium voltage-gated channel auxiliary subunit beta 4)
- CAPN1 (calpain 1)
- CAV1 (caveolin 1)
- CBS (cystathionine beta-synthase)
- CD2 (CD2 molecule)
- CD4 (CD4 molecule)
- CHIA (chitinase acidic)
- CHRNA4 (cholinergic receptor nicotinic alpha 4 subunit)
- CHRNB2 (cholinergic receptor nicotinic beta 2 subunit)
- CNP (2',3'-cyclic nucleotide 3' phosphodiesterase)
- CNTN2 (contactin 2)
- CNTNAP1 (contactin associated protein 1)
- CNTNAP2 (contactin associated protein 2)
- COIL (coilin)
- CRP (C-reactive protein)
- FOS (Fos proto-oncogene, AP-1 transcription factor subunit)
- GABRG2 (gamma-aminobutyric acid type A receptor subunit gamma2)
- ITCH (itchy E3 ubiquitin protein ligase)
- KCNA1 (potassium voltage-gated channel subfamily A member 1)
- KCNA2 (potassium voltage-gated channel subfamily A member 2)
- KCNA4 (potassium voltage-gated channel subfamily A member 4)
- KCNA5 (potassium voltage-gated channel subfamily A member 5)
- KCNA6 (potassium voltage-gated channel subfamily A member 6)
- KCNC3 (potassium voltage-gated channel subfamily C member 3)
- KCNJ10 (potassium inwardly rectifying channel subfamily J member 10)
- KCNQ1 (potassium voltage-gated channel subfamily Q member 1)
- KCNQ2 (potassium voltage-gated channel subfamily Q member 2)
- KCNQ3 (potassium voltage-gated channel subfamily Q member 3)
- KCNQ4 (potassium voltage-gated channel subfamily Q member 4)
- KCNQ5 (potassium voltage-gated channel subfamily Q member 5)
- L1CAM (L1 cell adhesion molecule)
- LEPR (leptin receptor)
- LGI1 (leucine rich glioma inactivated 1)
- LIPE (lipase E, hormone sensitive type)
- MAL (mal, T cell differentiation protein (MAL blood group))
- MARCO (macrophage receptor with collagenous structure)
- MEFV (MEFV innate immunity regulator, pyrin)
- MORC2 (MORC family CW-type zinc finger 2)
- MOS (MOS proto-oncogene, serine/threonine kinase)
- MUSK (muscle associated receptor tyrosine kinase)
- MVD (mevalonate diphosphate decarboxylase)
- NAGS (N-acetylglutamate synthase)
- NAV1 (neuron navigator 1)
- NKX2-1 (NK2 homeobox 1)
- NMU (neuromedin U)
- NODAL (nodal growth differentiation factor)
- PAM (peptidylglycine alpha-amidating monooxygenase)
- PDC (phosducin)
- PGM1 (phosphoglucomutase 1)
- PIP (prolactin induced protein)
- PIR (pirin)
- PMP22 (peripheral myelin protein 22)
- PNKD (PNKD metallo-beta-lactamase domain containing)
- PRKN (parkin RBR E3 ubiquitin protein ligase)
- PRNP (prion protein (Kanno blood group))
- PRRT2 (proline rich transmembrane protein 2)
- REN (renin)
- RHO (rhodopsin)
- RYR1 (ryanodine receptor 1)
- RYR2 (ryanodine receptor 2)
- RYR3 (ryanodine receptor 3)
- SCN1A (sodium voltage-gated channel alpha subunit 1)
- SCN1B (sodium voltage-gated channel beta subunit 1)
- SCN2A (sodium voltage-gated channel alpha subunit 2)
- SCN4A (sodium voltage-gated channel alpha subunit 4)
- SCN8A (sodium voltage-gated channel alpha subunit 8)
- SLC1A3 (solute carrier family 1 member 3)
- SLC2A1 (solute carrier family 2 member 1)
- SMS (spermine synthase)
- SPTBN2 (spectrin beta, non-erythrocytic 2)
- STS (steroid sulfatase)
- TTN (titin)
